Set: DG(22:0/0:0/22:1n9)
Species: Homo sapiens
Database: Harmonizome dataset HMDB Metabolites of Enzymes
Link: http://www.hmdb.ca/metabolites/HMDB56095
Set type: metabolite
Association: protein-metabolite associations by manual literature curation
Measurement: association by literature curation

Genes (108):
- AGK (acylglycerol kinase)
- AKAP13 (A-kinase anchoring protein 13)
- ARAF (A-Raf proto-oncogene, serine/threonine kinase)
- ARHGAP29 (Rho GTPase activating protein 29)
- ARHGAP45 (Rho GTPase activating protein 45)
- ARHGEF2 (Rho/Rac guanine nucleotide exchange factor 2)
- ARHGEF28 (Rho guanine nucleotide exchange factor 28)
- AWAT1 (acyl-CoA wax alcohol acyltransferase 1)
- AWAT2 (acyl-CoA wax alcohol acyltransferase 2)
- BRAF (B-Raf proto-oncogene, serine/threonine kinase)
- CDC42BPA (CDC42 binding protein kinase alpha)
- CDC42BPB (CDC42 binding protein kinase beta)
- CDC42BPG (CDC42 binding protein kinase gamma)
- CDIPT (CDP-diacylglycerol--inositol 3-phosphatidyltransferase)
- CDS1 (CDP-diacylglycerol synthase 1)
- CDS2 (CDP-diacylglycerol synthase 2)
- CEL (carboxyl ester lipase)
- CHPT1 (choline phosphotransferase 1)
- CIT (citron rho-interacting serine/threonine kinase)
- DAGLA (diacylglycerol lipase alpha)
- DAGLB (diacylglycerol lipase beta)
- DEF8 (differentially expressed in FDCP 8 homolog)
- DGAT1 (diacylglycerol O-acyltransferase 1)
- DGAT2 (diacylglycerol O-acyltransferase 2)
- DGAT2L6 (diacylglycerol O-acyltransferase 2 like 6)
- DGKA (diacylglycerol kinase alpha)
- DGKB (diacylglycerol kinase beta)
- DGKD (diacylglycerol kinase delta)
- DGKE (diacylglycerol kinase epsilon)
- DGKG (diacylglycerol kinase gamma)
- DGKH (diacylglycerol kinase eta)
- DGKI (diacylglycerol kinase iota)
- DGKK (diacylglycerol kinase kappa)
- DGKQ (diacylglycerol kinase theta)
- GAL3ST1 (galactose-3-O-sulfotransferase 1)
- GMIP (GEM interacting protein)
- KSR1 (kinase suppressor of ras 1)
- KSR2 (kinase suppressor of ras 2)
- LIPC (lipase C, hepatic type)
- LIPE (lipase E, hormone sensitive type)
- LIPF (lipase F, gastric type)
- LIPG (lipase G, endothelial type)
- LPL (lipoprotein lipase)
- MOGAT1 (monoacylglycerol O-acyltransferase 1)
- MOGAT2 (monoacylglycerol O-acyltransferase 2)
- MOGAT3 (monoacylglycerol O-acyltransferase 3)
- MYO9B (myosin IXB)
- PCYT1A (phosphate cytidylyltransferase 1A, choline)
- PGS1 (phosphatidylglycerophosphate synthase 1)
- PITPNM1 (phosphatidylinositol transfer protein membrane associated 1)
- PLCB1 (phospholipase C beta 1)
- PLCB2 (phospholipase C beta 2)
- PLCB3 (phospholipase C beta 3)
- PLCB4 (phospholipase C beta 4)
- PLCD1 (phospholipase C delta 1)
- PLCD3 (phospholipase C delta 3)
- PLCD4 (phospholipase C delta 4)
- PLCE1 (phospholipase C epsilon 1)
- PLCG1 (phospholipase C gamma 1)
- PLCG2 (phospholipase C gamma 2)
- PLCH1 (phospholipase C eta 1)
- PLCH2 (phospholipase C eta 2)
- PLCZ1 (phospholipase C zeta 1)
- PLEKHM1 (pleckstrin homology and RUN domain containing M1)
- PLEKHM3 (pleckstrin homology domain containing M3)
- PLPP1 (phospholipid phosphatase 1)
- PLPP2 (phospholipid phosphatase 2)
- PLPP3 (phospholipid phosphatase 3)
- PNLIP (pancreatic lipase)
- PNLIPRP1 (pancreatic lipase related protein 1)
- PNLIPRP2 (pancreatic lipase related protein 2 (gene/pseudogene))
- PNLIPRP3 (pancreatic lipase related protein 3)
- PNPLA2 (patatin like domain 2, triacylglycerol lipase)
- PNPLA3 (patatin like domain 3, 1-acylglycerol-3-phosphate O-acyltransferase)
- PNPLA4 (patatin like domain 4, phospholipase and triacylglycerol lipase)
- PRKCA (protein kinase C alpha)
- PRKCB (protein kinase C beta)
- PRKCD (protein kinase C delta)
- PRKCE (protein kinase C epsilon)
- PRKCG (protein kinase C gamma)
- PRKCH (protein kinase C eta)
- PRKCI (protein kinase C iota)
- PRKCQ (protein kinase C theta)
- PRKCZ (protein kinase C zeta)
- PRKD1 (protein kinase D1)
- PRKD2 (protein kinase D2)
- PRKD3 (protein kinase D3)
- RAF1 (Raf-1 proto-oncogene, serine/threonine kinase)
- RAPGEF2 (Rap guanine nucleotide exchange factor 2)
- RASGRP1 (RAS guanyl releasing protein 1)
- RASGRP2 (RAS guanyl releasing protein 2)
- RASGRP4 (RAS guanyl releasing protein 4)
- RASSF1 (Ras association domain family member 1)
- ROCK1 (Rho associated coiled-coil containing protein kinase 1)
- ROCK2 (Rho associated coiled-coil containing protein kinase 2)
- SGMS1 (sphingomyelin synthase 1)
- SGMS2 (sphingomyelin synthase 2)
- SLC27A1 (solute carrier family 27 member 1)
- STAC3 (SH3 and cysteine rich domain 3)
- TNS2 (tensin 2)
- TRPC3 (transient receptor potential cation channel subfamily C member 3)
- TRPC6 (transient receptor potential cation channel subfamily C member 6)
- TRPC7 (transient receptor potential cation channel subfamily C member 7)
- UNC13A (unc-13 homolog A)
- UNC13B (unc-13 homolog B)
- UNC13C (unc-13 homolog C)
- VAV2 (vav guanine nucleotide exchange factor 2)
- VAV3 (vav guanine nucleotide exchange factor 3)
